Organism: Homo sapiens
Source: Enrichr library Cancer Cell Line Encyclopedia
Set type: genes highly expressed in a cancer cell line relative to other lines
Resource: https://portals.broadinstitute.org/ccle/home

Genes (51):
A2ML1, AKAP14, ALDH3A1, CALHM3, CAPN12, CCDC24, CLDN9, DLST, DNAL4, DRC11, ENDOV, EPHX3, ESX1, FER1L4, GALNT16, GSTZ1, HYDIN, KIAA0319, KLF8, KLK5, KLK6, KLK7, KRT13, LOC100292680, LOC100506272,
LOC100507378, LOC100652994, LOC285943, LY6D, MAB21L4, MAL, MYH16, NCCRP1, NR0B1, PADI4, PEX11G, POMT2, RABL6, S100A5, SHISA9, SLC51A, SOX15, SULT1A2, TEX36, TMEM53, TPRXL, TSNARE1, UTS2, VGLL1, WDR20,
ZNF503-AS1

Set: PC14 LUNG
